lagena
Danio rerio, Alliance of Genome Resources curated wild-type expression

Otolith organ comprised of the macula lagena and asteriscus.  The lagena is part of the pars inferior. The lagena functions in the detection of sound.

Identifier: ZFA:0000374
Synonyms: lagenas
Parent terms: is a anatomical entity; is a multi-tissue structure; part of otolith organ; part of pars inferior ear
Child terms with annotated genes: macula lagena (3); asteriscus (8)
Aspect: zebrafish anatomy

Genes expressed here (16):
- clrn2 (clarin 2): (Adult, RT-PCR) PMID:33496845
- slc1a3a (solute carrier family 1 member 3a): (Adult, RT-PCR) PMID:36553541
- elavl4 (ELAV like RNA binding protein 4): (Adult, RT-PCR) PMID:36553541
- cnrip1a (cannabinoid receptor interacting protein 1a): (Juvenile:Days 30-44, RNA in situ) PMID:36553541; (Adult, RT-PCR) PMID:36553541
- ppp3r1a (protein phosphatase 3, regulatory subunit B, alpha a): (Adult, RT-PCR) PMID:36553541
- ppp3r1b (protein phosphatase 3 (formerly 2B), regulatory s1ubunit B, alpha isoform, b): (Adult, RT-PCR) PMID:36553541
- gsdmea (gasdermin Ea): (Adult, RT-PCR) PMID:36553541
- slc26a5 (solute carrier family 26 member 5): (Adult, cDNA clone) PMID:17272340
- mettl13 (methyltransferase 13, eEF1A lysine and N-terminal methyltransferase): (Adult, RT-PCR) PMID:36553541
- gab1 (GRB2 associated binding protein 1): (Adult, RT-PCR) PMID:36553541
- gsdmeb (gasdermin Eb): (Adult, RT-PCR) PMID:36553541
- eya4 (EYA transcriptional coactivator and phosphatase 4): (Adult, RT-PCR) PMID:36553541
- plek (pleckstrin): (Adult, RT-PCR) PMID:36553541
- cnrip1b (cannabinoid receptor interacting protein 1b): (Adult, RT-PCR) PMID:36553541
- atp2b1a (ATPase plasma membrane Ca2+ transporting 1a): (Adult, RNA in situ) PMID:19218514
- pou4f1 (POU class 4 homeobox 1): (Adult, RT-PCR) PMID:36553541

Further genes annotated to more specific terms (10):
ntrk2b, eef1a1a, ucmaa, cetp, h2ax, hsp90aa1.2, zgc:194210, eno1a, si:ch73-368j24.7, trpv4
